Organism: Bos taurus
Source: Gene Ontology annotations
Aspect: biological process
Evidence codes: IBA biological aspect of ancestor; IEA electronic annotation; ISS sequence or structural similarity

Genes annotated directly (5):
- ADPRH (ADP-ribosylarginine hydrolase): involved in, IEA; ISS; IBA
- ADPRHL1 (ADP-ribosylhydrolase like 1): involved in, IEA
- MACROD1 (mono-ADP ribosylhydrolase 1): involved in, ISS
- MACROD2 (mono-ADP ribosylhydrolase 2): involved in, IEA
- OARD1 (O-acyl-ADP-ribose deacylase 1): involved in, ISS; IEA

Further genes annotated to more specific terms (1):
- ADPRS (ADP-ribosylserine hydrolase)

GO term: protein de-ADP-ribosylation
The process of removing one or more ADP-ribose residues from a protein.
Identifier: GO:0051725
Synonyms: poly(ADP-ribose) removal from protein; protein amino acid de-ADP-ribosylation; protein poly(ADP-ribose) catabolic process; protein poly(ADP-ribose) catabolism; protein poly(ADP-ribose) degradation; protein poly(ADP-ribose) hydrolysis
Parent terms: is a protein modification process
Child terms with annotated genes: peptidyl-serine ADP-deribosylation (1); peptidyl-glutamate ADP-deribosylation (3)
